Organism: Homo sapiens
Source: Harmonizome dataset DepMap CRISPR Gene Dependency
Set type: cell line
Association: gene-cell line associations by sensitivity of cell line to gene knockdown
Measurement: relative cell proliferation

Genes (357):
BAG5, DAO, PRSS33, INSRR, NTRK2, SLC22A14, F10, GLB1L3, DNAJA2, LINGO4, SCN5A, ADIPOQ, NUSAP1, SRL, FLACC1, UCN3, AMZ1, TVP23A, GADL1, B3GNT7, NCR3, KLK9, ADCYAP1R1, TECPR2, STXBP1,
TMEM41A, NINJ2, SLFN11, CHRM5, SLC35G6, SPACA7, LRTM2, SLC7A4, KNDC1, TNP2, CIDEC, PLCB2, VENTX, SCN11A, PPP1R17, SNX31, NXNL1, ITPRIPL1, CRB2, CDIP1, INMT, C2, HDAC1, OR5AN1, FEM1A,
ANKRD66, SLC22A6, MRGPRE, ANKRD62, PRELP, C16orf89, CAMK1G, ARMS2, CCL5, MYL9, ICAM2, ANAPC7, HS3ST6, KIF12, SEMA6C, PCBP3, MTNR1B, LHX6, C5AR2, GAREM1, SLURP2, KRT74, PRKCQ, FBP2, ANKS1B,
ARID3B, SYCE1, MRC2, CYP4B1, DUOX2, TMEM52B, OR2Y1, CD4, CCDC116, CFAP210, TEKT5, CNTN4, SCRT1, SCGB1D1, S100B, CCDC25, CAV3, FANK1, ATP2B2, CIMIP7, KRTDAP, ZFP41, SIRT1, WIPF3, SYT5,
DLEC1, XIRP1, ABCG5, JHY, FGD5, KLHL34, MMP1, CD3D, SCARF2, TMEM233, GML, NRIP2, SUSD3, SLAMF9, PPM1M, CHST3, VIT, FADS2, STAC2, OR4S1, TRHR, TMEM119, DLX2, LY75, CCL27,
KRT73, OR9A2, IL31, KCNH6, RPRM, RNF39, GNB3, GPR19, TRPV5, SP7, MUCL3, ADAM12, FZD2, SERPINE1, PRR29, CRYBA1, MYOZ1, DPEP2, GPR26, FER1L6, SP140, DNAI1, AIF1, EVA1C, KCNK16,
FAM120A, LTA, OR4D10, GAB2, SLC16A1, TRAPPC6B, CD5, CPLX3, SCN10A, RAB37, FCMR, IL22, MYO16, AEBP1, ADRA2B, KCNMB1, VDAC3, LMCD1, F7, CCT8L2, SULT1C2, CTRB1, SFTA2, CLTCL1, S100A9,
KLHDC8A, SYT6, AOC1, LTB, CREBBP, SLC35G3, BRD7, ZNF74, CNOT7, OLFML2B, ALAD, FAM163A, PROZ, TEX101, CELF1, GIMAP6, CNTFR, SPHKAP, GUCA2A, MECP2, DPYS, ADH7, GJA4, MAF1, ANKRD26,
SPATA3, KIF15, CDCP2, PRR9, ITGA9, SEPTIN14, HAGH, CNTD1, ADAMTS4, CYP3A43, NOD1, TNFSF8, SP1, B3GALNT1, CSK, ZNF284, ERICH5, LAG3, P4HA3, TRANK1, MED12L, GPRIN3, MTTP, PTPRR, PPP1R1B,
LPAR5, HK2, DAPP1, TDRD9, CAMTA2, DNAAF8, IFITM2, PRADC1, TRAF1, NRBF2, EGFR, ANTXRL, PRPH2, TMEM71, SBSPON, KLK3, TMPPE, SPATC1, LY6K, TUBAL3, OR9A4, MAP2K2, CSF1R, PTH2R, HNF1B,
HIGD1A, CYP2F1, STIP1, LRRC71, C16orf96, CD5L, MYH11, AMHR2, GSTM5, TICAM2, ZSCAN10, CCR8, PAK6, PLCH1, PPY, SLC7A14, GPR45, TMEM270, DNAJC19, CATSPERT, C16orf90, CHST10, OTUB1, CD1D, FRMPD2,
CYP20A1, MSS51, SLC28A3, CLDN6, CACNA1G, IL2RA, CRYGB, CALML3, PCDHGB3, TMEM92, GSDMA, CKAP2, SOCS5, OR2C1, RTP1, ADGRA1, ADGRB2, MSGN1, PRODH, ASCL1, NOS1AP, MT1A, ANKRD46, ACTG2, CIDEA,
OR8B12, GAS6, AGXT2, CHRM1, LCE1B, EXOG, LCE4A, IQSEC3, HERC5, PIMREG, TG, KRT79, IL36G, NME6, CLRN3, COL4A1, FOLH1, FETUB, ATP2C2, CD163L1, PRTN3, CAB39, TREM2, TACR2, ARSA,
DCAF6, SUCNR1, RBFOX3, OC90, CSAD, HECW1, P2RY2, LGALS4, HSPB8, PIANP, UBE2A, MMP8, GUCY2D, ADARB1, FAM234B, PTK7, P2RX7, LMOD2, SEC14L5, RXRG, NEK6, LHFPL4, KRTAP29-1, ACOT12, OR13F1,
GLIS1, TTLL6, CCL18, RAMP2, C10orf53, AIM2, USP18

Set: KMCH1
Hepatocellular Carcinoma plus Intrahepatic Cholangiocarcinoma cell line (Cancer Dependency Map)
Link: https://depmap.org/portal/cell_line/ACH-001853
